Organism: Rattus norvegicus
Source: Gene Ontology annotations
Aspect: molecular function
Evidence codes: IEA electronic annotation; ISO sequence orthology; ISS sequence or structural similarity

Genes annotated directly (5):
- Hsp90b1 (heat shock protein 90 beta family member 1): enables, IEA; ISO
- Hspd1 (heat shock protein family D (Hsp60) member 1): enables, IEA; ISS; ISO
- Tor1a (torsin family 1, member A): enables, ISS; IEA; ISO
- Dnaja3 (DnaJ heat shock protein family (Hsp40) member A3): enables, IEA; ISO
- Lonp1 (lon peptidase 1, mitochondrial): enables, ISS (part of 'de novo' protein folding); IEA; ISO

Genes annotated directly: enables, IEA (18):
- Cct6a (chaperonin containing TCP1 subunit 6A)
- Cct7 (chaperonin containing TCP1 subunit 7)
- ENSRNOG00000070967
- Cct6b (chaperonin containing TCP1 subunit 6B)
- ENSRNOG00000065699
- Tcp1 (t-complex 1)
- Cct8 (chaperonin containing TCP1 subunit 8)
- Cct4 (chaperonin containing TCP1 subunit 4)
- Trap1 (TNF receptor-associated protein 1)
- Cct2 (chaperonin containing TCP1 subunit 2)
- Clpx (caseinolytic mitochondrial matrix peptidase chaperone subunit X)
- Hsp90ab1 (heat shock protein 90 alpha family class B member 1)
- Cct5 (chaperonin containing TCP1 subunit 5)
- Hsp90aa1 (heat shock protein 90 alpha family class A member 1)
- Cct3 (chaperonin containing TCP1 subunit 3)
- Hspd1l1 (heat shock protein family D (Hsp60) member 1 like 1)
- ENSRNOG00000065543
- Cct8l2 (chaperonin containing TCP1 subunit 8 like 2)

GO term: ATP-dependent protein folding chaperone
Binding to a protein or a protein-containing complex to assist the protein folding process, driven by ATP hydrolysis.
Identifier: GO:0140662
Parent terms: is a protein folding chaperone; is a ATP-dependent activity
